# PMC10290283-biol-2022-0622-sm3.pdf-386-PATZ1 PATZ1

Organism: Homo sapiens
Source: Enrichr library Rummagene transcription factors
Set type: gene sets mined from supplementary tables of open-access papers
Resource: https://rummagene.com/

Genes (30):
ACTG2, AGTR1, AMH, AP3D1, C9, CCDC60, CCM2, CLDN1, CUL4B, DLX4, EXOC7, FBXO27, FKBP10, FRRS1, GJB2, ITGAV, KCNJ4, NUSAP1, OR2A2, OR52B4, PEMT, PFKM, PIGS, POLR3GL, RAD54B,
TMPRSS7, USP29, WNT9A, ZNF248, ZSCAN4

Study: PMC10290283
